Organism: Drosophila melanogaster
Source: Gene Ontology annotations
Aspect: biological process
Evidence codes: IMP mutant phenotype

Genes annotated directly (1):
- mir-8 (mir-8 stem loop): involved in, IMP PMID:26853367

GO term: negative regulation of mitotic cytokinesis
Any process that stops, prevents or reduces the frequency, rate or extent of mitotic cytokinesis.
Identifier: GO:1902413
Synonyms: down regulation of cytokinesis after mitosis; down regulation of mitotic cytokinesis; down-regulation of cytokinesis after mitosis; down-regulation of mitotic cytokinesis; downregulation of cytokinesis after mitosis; downregulation of mitotic cytokinesis
Parent terms: is a negative regulation of cytokinesis; is a regulation of mitotic cytokinesis
Regulates: negatively regulates mitotic cytokinesis
